Set: Acute lymphoblastic leukemia
Species: Homo sapiens
Database: Enrichr library Rare Diseases AutoRIF Gene Lists
Set type: genes associated with a disease
Resource: https://amp.pharm.mssm.edu/geneshot/

Genes (103):
- ABCB1 (ATP binding cassette subfamily B member 1)
- ABL1 (ABL proto-oncogene 1, non-receptor tyrosine kinase)
- AFF1 (ALF transcription elongation factor 1)
- ARID5B (AT-rich interaction domain 5B)
- ATM (ATM serine/threonine kinase)
- BAD (BCL2 associated agonist of cell death)
- BAX (BCL2 associated X, apoptosis regulator)
- BCL2 (BCL2 apoptosis regulator)
- BCL6 (BCL6 transcription repressor)
- BCR (BCR activator of RhoGEF and GTPase)
- BTG1 (BTG anti-proliferation factor 1)
- CARS1 (cysteinyl-tRNA synthetase 1)
- CASP3 (caspase 3)
- CASP8 (caspase 8)
- CCK (cholecystokinin)
- CD19 (CD19 molecule)
- CD1A (CD1a molecule)
- CD2 (CD2 molecule)
- CD22 (CD22 molecule)
- CD28 (CD28 molecule)
- CD33 (CD33 molecule)
- CD34 (CD34 molecule)
- CD38 (CD38 molecule)
- CD4 (CD4 molecule)
- CD44 (CD44 molecule (IN blood group))
- CD5 (CD5 molecule)
- CD7 (CD7 molecule)
- CD79A (CD79a molecule)
- CDKN2A (cyclin dependent kinase inhibitor 2A)
- CDKN2B (cyclin dependent kinase inhibitor 2B)
- CEBPE (CCAAT enhancer binding protein epsilon)
- CIC (capicua transcriptional repressor)
- CR1 (complement C3b/C4b receptor 1 (Knops blood group))
- CR2 (complement C3d receptor 2)
- CREBBP (CREB binding lysine acetyltransferase)
- CRLF2 (cytokine receptor like factor 2)
- CRP (C-reactive protein)
- CXCL12 (C-X-C motif chemokine ligand 12)
- CXCR4 (C-X-C motif chemokine receptor 4)
- DNMT3A (DNA methyltransferase 3 alpha)
- EBF1 (EBF transcription factor 1)
- EFS (embryonal Fyn-associated substrate)
- ERG (ETS transcription factor ERG)
- ETV6 (ETS variant transcription factor 6)
- FAS (Fas cell surface death receptor)
- FBXW7 (F-box and WD repeat domain containing 7)
- FGFR1 (fibroblast growth factor receptor 1)
- FLT3 (fms related receptor tyrosine kinase 3)
- FOXP3 (forkhead box P3)
- GALE (UDP-galactose-4-epimerase)
- GAN (gigaxonin)
- GATA3 (GATA binding protein 3)
- GSTM1 (glutathione S-transferase mu 1)
- HES1 (hes family bHLH transcription factor 1)
- HP (haptoglobin)
- IKZF1 (IKAROS family zinc finger 1)
- IL7R (interleukin 7 receptor)
- ITPA (inosine triphosphatase)
- JAK1 (Janus kinase 1)
- JAK2 (Janus kinase 2)
- JAK3 (Janus kinase 3)
- KIT (KIT proto-oncogene, receptor tyrosine kinase)
- KMT2A (lysine methyltransferase 2A)
- KRAS (KRas proto-oncogene, GTPase)
- LMO2 (LIM domain only 2)
- MCL1 (MCL1 apoptosis regulator, BCL2 family member)
- MDM2 (MDM2 proto-oncogene)
- MPO (myeloperoxidase)
- MSC (musculin)
- MTHFR (methylenetetrahydrofolate reductase)
- MTOR (mechanistic target of rapamycin kinase)
- MYB (MYB proto-oncogene, transcription factor)
- MYC (MYC proto-oncogene, bHLH transcription factor)
- NOTCH1 (notch receptor 1)
- NRAS (NRAS proto-oncogene, GTPase)
- NRM (nurim)
- NUDT15 (nudix hydrolase 15)
- P2RY8 (P2Y receptor family member 8)
- PAX5 (paired box 5)
- PBX1 (PBX homeobox 1)
- PDGFRB (platelet derived growth factor receptor beta)
- PHF6 (PHD finger protein 6)
- POLE (DNA polymerase epsilon, catalytic subunit)
- PTEN (phosphatase and tensin homolog)
- PTPN11 (protein tyrosine phosphatase non-receptor type 11)
- RB1 (RB transcriptional corepressor 1)
- REN (renin)
- RUNX1 (RUNX family transcription factor 1)
- SCT (secretin)
- SLC19A1 (solute carrier family 19 member 1)
- SRC (SRC proto-oncogene, non-receptor tyrosine kinase)
- STAM (signal transducing adaptor molecule)
- STAT3 (signal transducer and activator of transcription 3)
- TAL1 (TAL bHLH transcription factor 1, erythroid differentiation factor)
- TCF3 (transcription factor 3)
- TG (thyroglobulin)
- TLE5 (TLE family member 5, transcriptional modulator)
- TLX1 (T cell leukemia homeobox 1)
- TNF (tumor necrosis factor)
- TP53 (tumor protein p53)
- TPMT (thiopurine S-methyltransferase)
- WT1 (WT1 transcription factor)
- ZNF384 (zinc finger protein 384)
